Organism: Macaca mulatta
Source: Gene Ontology annotations
Aspect: molecular function
Evidence codes: IBA biological aspect of ancestor; IEA electronic annotation; ISS sequence or structural similarity

Genes annotated directly (1):
- LEPR: enables, IBA; IEA; ISS

GO term: leptin receptor activity
Combining with the fat-cell specific hormone leptin and transmitting the signal from one side of the membrane to the other to initiate a change in cell activity.
Identifier: GO:0038021
Parent terms: is a cytokine receptor activity
